Cell type: Parvalbumin interneuron, Brain
Species: Homo sapiens
Database: CellMarker 2.0
Papers: Transcriptional and imaging-genetic association of cortical interneurons, brain function, and schizophrenia risk. Nature communications 2020 (PMID 32514083)
Tissue: Brain
Condition: normal

Marker genes (2):
- PVALB (parvalbumin): review (PMID 32514083)
- SLIT2 (slit guidance ligand 2): review (PMID 32514083)
